Relations of Homo sapiens KPNA1 in curated interaction databases, through Pathway Commons

KPNA1 interacts with ADNP (IntAct/BioGRID) [PMID 26496610, 33961781]; ADNP2 (BioGRID) [PMID 33961781]; AHCY (IntAct) [PMID 28877994]; AICDA (IntAct/DIP/BioGRID) [PMID 19412186, 21385873]; AK6 (HPRD) [PMID 16713569]; ALKBH5 (BioGRID) [PMID 33961781, 35271311]; ANP32A (IntAct/BioGRID/HPRD) [PMID 16713569, 35271311]; ANP32B (IntAct/BioGRID) [PMID 21988832, 25416956, 32296183, 35271311]; ANP32E (IntAct/BioGRID) [PMID 26496610, 33961781, 35271311]; APEX1 (BioGRID) [PMID 28986522]; ARHGEF7 (BioGRID) [PMID 33961781]; ARID2 (IntAct/BioGRID) [PMID 26496610, 33961781]; ARNT (BioGRID) [PMID 18187047]; ARSF (BioGRID) [PMID 33961781]; ATM (BioGRID) [PMID 15929992]; BAP1 (BioGRID) [PMID 35446349]; BAZ1A (BioGRID) [PMID 33961781]; BAZ1B (BioGRID) [PMID 33961781]; BCAR3 (IntAct/BioGRID) [PMID 21988832]; BCL7B (BioGRID) [PMID 33961781]; BEND7 (BioGRID) [PMID 33961781]; BOD1L1 (BioGRID) [PMID 33961781]; BPTF (BioGRID) [PMID 33961781]; BRCA1 (IntAct) [PMID 8955125]; BRD1 (IntAct/BioGRID) [PMID 27142060].
KPNA1 interacts with BRD7 (BioGRID) [PMID 30940648, 33961781]; BTRC (BioGRID) [PMID 33961781]; C9orf78 (BioGRID) [PMID 35241646]; CAND1 (IntAct/BioGRID) [PMID 21145461]; CCAR1 (BioGRID) [PMID 33961781]; CCNF (BioGRID) [PMID 33729478]; CD2BP2 (BioGRID) [PMID 28561026]; CDC34 (BioGRID) [PMID 29564676]; CDC42 (BioGRID) [PMID 31871319]; CDCA2 (BioGRID) [PMID 33961781]; CDK2AP1 (BioGRID) [PMID 33961781]; CDK8 (IntAct/BioGRID) [PMID 29568061]; CDKN1B (BioGRID) [PMID 15057270]; CDKN2AIP (IntAct/BioGRID) [PMID 26496610, 33961781, 35271311]; CDKN2AIPNL (BioGRID) [PMID 33961781]; CECR2 (BioGRID) [PMID 33961781]; CENPF (BioGRID) [PMID 28723232]; CFTR (IntAct) [PMID 36012204]; CHD3 (BioGRID) [PMID 28977666, 33961781]; CHD4 (BioGRID) [PMID 33961781]; CHD8 (IntAct/BioGRID) [PMID 26496610, 33961781, 35271311]; CIC (BioGRID) [PMID 29844126]; CLEC16A (BioGRID) [PMID 36538041]; CLK3 (IntAct/BioGRID) [PMID 23602568]; CLK4 (IntAct/BioGRID) [PMID 25416956].
KPNA1 interacts with COIL (BioGRID) [PMID 34079125]; COPS2 (BioGRID) [PMID 35831314]; COPS5 (IntAct/BioGRID) [PMID 21145461]; CPT2 (BioGRID) [PMID 35831314]; CRADD (IntAct/BioGRID) [PMID 21988832]; CRY2 (BioGRID) [PMID 25756610]; CSE1L (IntAct/BioGRID) [PMID 10523667, 35271311]; CSNK1A1 (IntAct) [PMID 12062430]; CSNK2A1 (BioGRID) [PMID 35271311]; CTCF (BioGRID/HPRD) [PMID 14759373, 35831314]; CTDSPL2 (BioGRID) [PMID 33961781, 35021089]; CTNNBL1 (BioGRID) [PMID 21385873, 33961781]; CTTN (IntAct) [PMID 28877994]; CUL1 (IntAct/BioGRID) [PMID 21145461]; CUL3 (IntAct/BioGRID) [PMID 21145461]; CUL4A (BioGRID) [PMID 32235678]; CUL4B (IntAct/BioGRID) [PMID 19801544, 21145461]; DCAF6 (BioGRID) [PMID 22863883, 36688959]; DCAF8 (IntAct/BioGRID) [PMID 22500989]; DCLRE1A (BioGRID) [PMID 33961781]; DDX21 (BioGRID) [PMID 33961781, 35271311]; DDX55 (BioGRID) [PMID 33961781]; DHX40 (BioGRID) [PMID 33961781, 34079125]; DIS3 (BioGRID) [PMID 33961781]; DKC1 (BioGRID) [PMID 33961781].
KPNA1 interacts with DTX2 (BioGRID) [PMID 35198878]; DUSP5 (BioGRID) [PMID 28675297]; EEF1D (IntAct) [PMID 20195357]; EFTUD2 (BioGRID) [PMID 28515276]; EGFR (IntAct) [PMID 20692258]; EGLN3 (BioGRID) [PMID 26972000]; ELAVL1 (HPRD) [PMID 15342649]; EP400 (BioGRID) [PMID 33961781]; EPAS1 (BioGRID) [PMID 18187047]; EPC1 (BioGRID) [PMID 33961781]; EPC2 (BioGRID) [PMID 33961781]; ERCC1 (BioGRID) [PMID 33961781]; ERCC4 (BioGRID) [PMID 33961781]; ESF1 (BioGRID) [PMID 35271311]; ESR1 (IntAct/BioGRID) [PMID 31527615]; ESR2 (BioGRID) [PMID 29509190]; FANCD2 (BioGRID) [PMID 26344197]; FAS (BioGRID) [PMID 34917906]; FBL (IntAct/BioGRID) [PMID 26344197, 29568061]; FBXO28 (BioGRID) [PMID 33961781]; FBXW11 (BioGRID) [PMID 33961781]; FOSL1 (IntAct/BioGRID) [PMID 21988832]; FOXB1 (IntAct/BioGRID) [PMID 25609649]; FOXE1 (IntAct/BioGRID) [PMID 25609649]; FOXG1 (IntAct) [PMID 25609649].
KPNA1 interacts with G3BP1 (BioGRID) [PMID 26777405]; GABPA (BioGRID) [PMID 22863883]; GATAD2A (IntAct/BioGRID) [PMID 26496610, 33961781]; GATAD2B (IntAct/BioGRID) [PMID 26496610, 33961781]; GIT1 (BioGRID) [PMID 33961781]; GMCL1 (BioGRID) [PMID 33961781]; GNL3L (BioGRID) [PMID 34133714]; GOPC (IntAct/BioGRID) [PMID 21988832]; GPATCH11 (BioGRID) [PMID 33961781]; GPT (BioGRID) [PMID 33961781]; GRM1 (IntAct) [PMID 19084525]; GTF2IRD1 (BioGRID) [PMID 26275350]; GTPBP4 (BioGRID) [PMID 33961781]; H2AC18 (HPRD) [PMID 14759373]; H2AC19 (HPRD) [PMID 14759373]; H2AZ1 (BioGRID/HPRD) [PMID 14759373, 35271311]; H2BC21 (HPRD) [PMID 11824786]; H2BC3 (BioGRID) [PMID 27248496]; H3-3A (BioGRID) [PMID 36089195]; H3-3B (BioGRID) [PMID 36089195]; H3-4 (HPRD) [PMID 11824786]; H3C1 (BioGRID) [PMID 36089195]; H3C10 (BioGRID) [PMID 36089195]; H3C11 (BioGRID) [PMID 36089195]; H3C12 (BioGRID) [PMID 36089195].
KPNA1 interacts with H3C2 (BioGRID) [PMID 36089195]; H3C3 (BioGRID) [PMID 36089195]; H3C4 (BioGRID) [PMID 36089195]; H3C6 (BioGRID) [PMID 36089195]; H3C7 (BioGRID) [PMID 36089195]; H3C8 (BioGRID) [PMID 36089195]; HDAC1 (IntAct/BioGRID) [PMID 23752268, 33961781, 35271311]; HDAC2 (IntAct/BioGRID) [PMID 23752268, 35271311]; HDAC6 (BioGRID) [PMID 22778253]; HECW2 (BioGRID) [PMID 24163370]; HIF1A (BioGRID) [PMID 18187047, 24067372]; HMGB1 (IntAct) [PMID 22157821]; HMGXB4 (BioGRID) [PMID 33961781]; HNRNPC (BioGRID) [PMID 35271311]; HNRNPL (BioGRID) [PMID 28611215]; HNRNPU (BioGRID) [PMID 35271311]; HSPA4 (BioGRID) [PMID 10964507]; IKBKG (BioGRID) [PMID 26060253]; IL1RAP (IntAct/BioGRID) [PMID 21988832]; ILF3 (BioGRID) [PMID 35271311]; ING3 (BioGRID) [PMID 33961781]; INTS11 (BioGRID) [PMID 33961781]; INTS9 (BioGRID) [PMID 33961781]; IPO5 (BioGRID) [PMID 12861017, 26344197]; JRK (BioGRID) [PMID 33961781].
KPNA1 interacts with KAT2A (BioGRID) [PMID 33961781]; KAT5 (BioGRID) [PMID 33961781]; KBTBD4 (BioGRID) [PMID 33961781]; KCTD12 (BioGRID) [PMID 22863883]; KDM6B (BioGRID) [PMID 30224337]; KIAA2013 (IntAct/BioGRID) [PMID 26496610]; KIF20B (BioGRID) [PMID 33961781]; KPNA2 (BioGRID) [PMID 26344197]; KPNA3 (BioGRID/HPRD) [PMID 14759373, 35831314]; KPNA4 (IntAct) [PMID 29370303, 33060197]; KPNA5 (IntAct/BioGRID) [PMID 22810585, 25158218, 33961781]; KPNA6 (BioGRID) [PMID 24981860, 33961781, 35271311]; KPNB1 (IntAct/BioGRID) [PMID 9102465, 9922449, 10523667, 11032817, 17596301, 22939629 and 4 more]; L3MBTL1 (IntAct/BioGRID) [PMID 24981860]; LARP7 (BioGRID) [PMID 26725010, 29845934]; LEF1 (HPRD) [PMID 8631802]; LIMCH1 (BioGRID) [PMID 22863883]; LINC01554 (BioGRID) [PMID 30809309]; LMNA (IntAct/BioGRID/HPRD) [PMID 14759373, 24623722, 29568061, 35831314]; LMNB1 (IntAct/BioGRID) [PMID 26496610, 32296183, 34079125, 35271311]; LMO4 (BIND/IntAct/BioGRID/HPRD) [PMID 15231748]; LNX1 (BioGRID) [PMID 29121065]; LYAR (IntAct/BioGRID) [PMID 17353931, 33961781]; MACROD1 (IntAct/BioGRID) [PMID 32296183]; MAPT (BioGRID) [PMID 36634849].
KPNA1 interacts with MAU2 (BioGRID) [PMID 31010829, 33961781]; MBD2 (BioGRID) [PMID 33961781]; MBD3 (IntAct/BioGRID) [PMID 26496610, 33961781]; MCM2 (BioGRID) [PMID 25963833]; MDM2 (BioGRID) [PMID 28196907]; MEAF6 (BioGRID) [PMID 33961781]; MEPCE (BioGRID) [PMID 17643375, 29845934]; MKI67 (IntAct/BioGRID) [PMID 26949251]; MORF4L1 (BioGRID) [PMID 26344197]; MORF4L2 (BioGRID) [PMID 26344197]; MTA1 (BioGRID) [PMID 33961781]; MTA2 (IntAct/BioGRID) [PMID 26496610, 33961781]; MTA3 (IntAct/BioGRID) [PMID 26496610, 33961781]; MYC (BioGRID) [PMID 29467282]; NAF1 (BioGRID) [PMID 33961781]; NAPA (IntAct) [PMID 28877994]; NAPG (IntAct) [PMID 28877994]; NCBP1 (IntAct/BioGRID) [PMID 32960270, 33961781, 35271311]; NCBP2 (IntAct/BioGRID) [PMID 24981860, 26382858, 32960270]; NCOR1 (IntAct/BioGRID) [PMID 26496610]; NIPBL (BioGRID) [PMID 33961781]; NKRF (BioGRID) [PMID 33961781]; NLRC5 (IntAct) [PMID 34782627]; NMNAT1 (IntAct/BioGRID) [PMID 32296183]; NOL8 (BioGRID) [PMID 33961781].
KPNA1 interacts with NOP10 (BioGRID) [PMID 33961781]; NOP56 (BioGRID) [PMID 26344197, 33961781]; NOP58 (BioGRID) [PMID 26344197, 33961781, 35271311]; NOPCHAP1 (IntAct/BioGRID) [PMID 26496610, 33961781]; NOSIP (BioGRID) [PMID 16135813, 36690276]; NPM1 (IntAct/BioGRID/HPRD) [PMID 14759373, 20701745, 22863883, 35831314]; NR2C2 (BioGRID) [PMID 30463901]; NR3C1 (BioGRID) [PMID 28611094, 31182584]; NR4A1 (BioGRID) [PMID 33087562]; NTRK1 (BioGRID) [PMID 25921289]; NUP153 (IntAct/BioGRID) [PMID 26496610, 33961781, 35271311]; NUP155 (BioGRID) [PMID 34079125]; NUP50 (IntAct/BioGRID) [PMID 25416956, 26186194, 26496610, 28514442, 31515488, 32296183 and 2 more]; NUP54 (BioGRID) [PMID 8707840]; NUP62 (BioGRID) [PMID 8707840]; NUPR1 (BioGRID) [PMID 32780723]; OGT (BioGRID) [PMID 32994395]; ORC4 (BioGRID) [PMID 21988832]; PABIR2 (BioGRID) [PMID 33961781]; PAK1IP1 (BioGRID) [PMID 33961781]; PAPSS1 (BioGRID) [PMID 33961781]; PARP1 (BioGRID/HPRD) [PMID 14759373, 35831314]; PAX5 (HPRD) [PMID 10748034]; PBRM1 (BioGRID) [PMID 33961781]; PCNA (IntAct) [PMID 26030842].
KPNA1 interacts with PDCD11 (BioGRID) [PMID 33961781]; PHAX (IntAct/BioGRID) [PMID 26496610, 33961781, 35271311]; PHB2 (BioGRID) [PMID 26052702]; PHF10 (BioGRID) [PMID 33961781]; PHGDH (IntAct) [PMID 28877994]; PKM (BioGRID) [PMID 23178880, 35973989]; PLEKHA4 (BioGRID) [PMID 31091453]; PLEKHA7 (IntAct) [PMID 28877994]; PLRG1 (BioGRID) [PMID 21385873]; POLR1B (BioGRID) [PMID 33961781]; POLR1E (BioGRID) [PMID 33961781, 35271311]; POLR1G (BioGRID) [PMID 33961781, 34079125]; POLR3C (IntAct/BioGRID) [PMID 32296183, 33961781]; PPP1CA (BioGRID) [PMID 29669786]; PRKN (BioGRID) [PMID 35256949]; PRPF19 (BioGRID) [PMID 21385873]; PRPF31 (BioGRID) [PMID 21385873]; PSIP1 (BioGRID) [PMID 23508102]; PTMA (BioGRID) [PMID 35271311]; PTPN2 (IntAct/BioGRID) [PMID 27432908, 27880917, 28675297]; RAC1 (BioGRID) [PMID 31871319]; RAC2 (BioGRID) [PMID 31871319]; RAD21 (BioGRID) [PMID 33961781]; RAG1 (IntAct/BioGRID/HPRD) [PMID 8052633, 8777717, 19118899]; RAMAC (BioGRID) [PMID 33961781, 35271311].
KPNA1 interacts with RAN (IntAct/BioGRID) [PMID 10523667, 26344197, 35271311]; RANBP2 (BioGRID) [PMID 10473610]; RARA (BioGRID) [PMID 22863883, 35831314]; RBBP4 (BioGRID) [PMID 26491019, 35271311]; RBM45 (IntAct/BioGRID) [PMID 26979993, 33961781]; RCN1 (BioGRID) [PMID 35831314]; RECQL4 (BioGRID) [PMID 29229926]; RELA (BioGRID) [PMID 27609421]; RELB (IntAct/BioGRID) [PMID 14743216, 27609421]; RHOA (BioGRID) [PMID 31871319]; RHOB (BioGRID) [PMID 31871319]; RHOBTB1 (BioGRID) [PMID 31871319]; RHOC (BioGRID) [PMID 31871319]; RHOF (BioGRID) [PMID 31871319]; RHOH (BioGRID) [PMID 31871319]; RIPK4 (IntAct) [PMID 35914814]; RND2 (BioGRID) [PMID 31871319]; RNGTT (BioGRID) [PMID 33961781]; RNMT (IntAct/BioGRID) [PMID 26496610, 28514442, 33961781, 35271311]; RPN1 (IntAct) [PMID 28877994]; RPRD1B (IntAct) [PMID 28877994]; RPS19 (BioGRID) [PMID 26344197]; RPSA (IntAct) [PMID 28877994]; RRBP1 (IntAct) [PMID 28877994]; RRP1B (IntAct) [PMID 20926688].
KPNA1 interacts with RSPRY1 (IntAct) [PMID 28877994]; RUNX1T1 (BioGRID/HPRD) [PMID 10951564]; RUVBL1 (IntAct/BioGRID) [PMID 26496610]; RUVBL2 (IntAct/BioGRID) [PMID 26496610]; SAFB (IntAct) [PMID 28877994]; SARS1 (BioGRID) [PMID 36045101]; SDAD1 (BioGRID) [PMID 33961781]; SDC4 (IntAct) [PMID 28877994]; SEC13 (IntAct) [PMID 28877994]; SEC23A (IntAct) [PMID 28877994]; SEC23B (IntAct) [PMID 28877994]; SEC24C (IntAct) [PMID 28877994]; SEH1L (IntAct) [PMID 28877994]; SEMA7A (IntAct) [PMID 28877994]; SENP2 (BioGRID) [PMID 27939291]; SEPHS1 (IntAct) [PMID 28877994]; SEPTIN2 (IntAct) [PMID 28877994]; SEPTIN7 (IntAct) [PMID 28877994]; SEPTIN9 (BioGRID) [PMID 24067372]; SERPINH1 (IntAct) [PMID 28877994]; SET (IntAct/HPRD) [PMID 14759373, 28877994]; SETD1A (IntAct) [PMID 28877994]; SF1 (IntAct/BioGRID) [PMID 26420826, 28877994, 34133714]; SF3B1 (IntAct/BioGRID) [PMID 26496610]; SFPQ (IntAct) [PMID 28877994].
KPNA1 interacts with SGF29 (IntAct) [PMID 28877994]; SGTA (IntAct) [PMID 28877994]; SH3GL1 (IntAct) [PMID 28877994]; SH3KBP1 (IntAct) [PMID 28877994]; SHKBP1 (IntAct) [PMID 28877994]; SIPA1L3 (IntAct) [PMID 28877994]; SIRT6 (BioGRID) [PMID 34244565]; SKA3 (BioGRID) [PMID 33106477]; SKP2 (BioGRID) [PMID 19270695, 22770219]; SLBP (IntAct) [PMID 28877994]; SLC25A21-AS1 (BioGRID) [PMID 36717926]; SLIT2 (BioGRID) [PMID 33961781]; SLX4 (IntAct/BioGRID) [PMID 19596235, 33961781]; SMARCA1 (BioGRID) [PMID 33961781]; SMARCA2 (BioGRID) [PMID 33961781]; SMARCA4 (BioGRID) [PMID 26496610]; SMARCA5 (BioGRID) [PMID 33961781]; SMARCD1 (BioGRID) [PMID 33961781]; SMARCD2 (IntAct/BioGRID) [PMID 26496610, 33961781]; SMARCD3 (BioGRID) [PMID 33961781]; SMARCE1 (BioGRID) [PMID 33961781]; SMN1 (IntAct) [PMID 28877994]; SMN2 (IntAct) [PMID 28877994]; SMTN (IntAct) [PMID 28877994]; SNRNP70 (IntAct) [PMID 28877994].
KPNA1 interacts with SNW1 (IntAct/BioGRID) [PMID 20467437, 28877994]; SNX9 (IntAct) [PMID 28877994]; SORBS1 (IntAct) [PMID 28877994]; SORBS2 (IntAct) [PMID 28877994]; SPINT1 (IntAct) [PMID 28877994]; SPOP (BioGRID) [PMID 33961781]; SPRTN (BioGRID) [PMID 33567341]; SPTAN1 (IntAct) [PMID 28877994]; SPTBN1 (IntAct) [PMID 28877994]; SQSTM1 (IntAct) [PMID 28877994]; SRBD1 (BioGRID) [PMID 33961781]; SRC (IntAct) [PMID 28877994]; SREK1IP1 (IntAct/BioGRID) [PMID 28514442]; SRP19 (HPRD) [PMID 11682607]; SRPK3 (BioGRID) [PMID 33961781]; SRRM2 (IntAct) [PMID 28877994]; SRRT (IntAct) [PMID 28877994]; SSR1 (IntAct) [PMID 28877994]; STAG2 (BioGRID) [PMID 33961781]; STAT1 (IntAct/BioGRID/HPRD) [PMID 10964507, 12048190, 17596301, 26966684]; STAT2 (IntAct/BioGRID) [PMID 17596301]; STAT3 (IntAct/HPRD) [PMID 16298512, 19084525]; STK38L (IntAct) [PMID 30108113]; STOML2 (IntAct) [PMID 28877994]; STON2 (IntAct) [PMID 28877994].
KPNA1 interacts with STRBP (BioGRID) [PMID 33961781]; STYX (IntAct/BioGRID) [PMID 27432908, 27880917]; SUB1 (BioGRID) [PMID 26344197]; SUDS3 (BioGRID) [PMID 35831314]; SUPT20H (IntAct/BioGRID) [PMID 26496610, 33961781]; SUPT3H (BioGRID) [PMID 33961781]; SUPT7L (BioGRID) [PMID 33961781]; TADA2B (BioGRID) [PMID 33961781, 35271311]; TADA3 (IntAct/BioGRID) [PMID 26496610, 33961781]; TAF12 (BioGRID) [PMID 33961781]; TAF5L (BioGRID) [PMID 33961781]; TAF9 (IntAct/BioGRID/HPRD) [PMID 16713569, 25416956]; TAF9B (BioGRID) [PMID 33961781]; TAGLN (IntAct) [PMID 32774160]; TCERG1 (BioGRID) [PMID 33961781, 35271311]; TEX10 (BioGRID) [PMID 33961781]; TGS1 (BioGRID) [PMID 33961781]; THRA (BioGRID) [PMID 31319097]; THRB (BioGRID) [PMID 31319097]; TIPARP (BioGRID) [PMID 35439318]; TOP2A (BioGRID/HPRD) [PMID 14759373, 35831314]; TP53BP1 (BioGRID) [PMID 22990118]; TPX2 (BioGRID) [PMID 14600264]; TRIM27 (IntAct/BioGRID) [PMID 26496610, 33961781]; TRIM28 (BioGRID) [PMID 29955894].
KPNA1 interacts with TRIM33 (BioGRID) [PMID 31753913]; TRIM59 (BioGRID) [PMID 31488827]; TRIM67 (BioGRID) [PMID 36215168]; TRIP12 (IntAct/BioGRID) [PMID 27705803]; TRMT61A (BioGRID) [PMID 22863883]; TRRAP (BioGRID) [PMID 33961781]; TSSC4 (IntAct/BioGRID) [PMID 26496610]; TUBA1A (BioGRID) [PMID 22367210]; TULP3 (BioGRID) [PMID 33187986]; UBE2M (BioGRID) [PMID 28581483]; UBR5 (BioGRID/HPRD) [PMID 12011095]; UFL1 (BioGRID) [PMID 32807901]; UHRF1 (BioGRID) [PMID 33961781]; USP1 (IntAct/BioGRID) [PMID 19615732, 21466675, 26496610, 33961781, 35271311]; USP7 (IntAct/BioGRID) [PMID 26496610]; USP9X (BioGRID) [PMID 35831314]; UTP20 (BioGRID) [PMID 33961781]; VPS72 (IntAct/BioGRID) [PMID 26496610]; WDHD1 (BioGRID) [PMID 33961781]; WDR48 (BioGRID) [PMID 33961781]; XRN2 (IntAct/BioGRID) [PMID 24778252, 33961781, 34591612]; YLPM1 (BioGRID) [PMID 33961781]; YWHAZ (IntAct) [PMID 15161933]; ZBTB34 (IntAct) [PMID 37650557]; ZCCHC8 (BioGRID) [PMID 33961781].
KPNA1 interacts with ZFHX4 (BioGRID) [PMID 33961781]; ZMYM1 (BioGRID) [PMID 33961781]; ZNF148 (BioGRID) [PMID 33961781, 35271311]; ZNHIT6 (BioGRID) [PMID 33961781]; ZRANB1 (BioGRID) [PMID 35944360].
KPNA1 is in a complex with ATP2A2 (CORUM) [PMID 19671701]; CALM1 (CORUM) [PMID 19671701]; CALM2 (CORUM) [PMID 19671701]; CALM3 (CORUM) [PMID 19671701]; CAMK2A (CORUM) [PMID 19671701]; CTCF (CORUM) [PMID 14759373]; H2AC18 (CORUM) [PMID 14759373]; H2AC19 (CORUM) [PMID 14759373]; H2AZ1 (CORUM) [PMID 14759373]; KPNA3 (CORUM) [PMID 14759373]; KPNB1 (IntAct) [PMID 7892216, 10353244, 10523667, 14681455, 26173234]; LMNA (CORUM) [PMID 14759373]; NPM1 (CORUM) [PMID 14759373]; PARP1 (CORUM) [PMID 14759373]; TOP2A (CORUM) [PMID 14759373].